# KLF9 (KLF transcription factor 9)

Organism: Homo sapiens
Source: TransmiR v3, literature

Activated microRNAs (1):
- hsa-mir-494: BEAS-2B, ChIP, Luciferase reporter assay; PMID 37904708

Repressed microRNAs (1):
- hsa-mir-21: feedback loop; PMID 25305446
